# DNA-directed DNA polymerase activity

Organism: Homo sapiens
Source: miEAA, miRPathDB GO Molecular function mature

microRNAs (4):
hsa-miR-193b-3p hsa-miR-6506-5p hsa-miR-145-3p hsa-miR-544b
